Factor: SS18 (SS18 subunit of BAF chromatin remodeling complex) (part 7 of 7)
Species: Homo sapiens
Database: GTRD 20.06
Method: at least one ChIP-seq meta-cluster of the factor in the promoter, -1000 to +100 bp from the transcription start site

Bound genes, continued:
SMAD9, SMAGP, SMAP1, SMAP2, SMARCA1, SMARCA2, SMARCA4, SMARCAD1, SMARCAD1-DT, SMARCAL1, SMARCB1, SMARCC1, SMARCC2, SMARCD1, SMARCD2, SMARCD3, SMARCE1, SMC1A, SMC1B, SMC3, SMC4, SMC5, SMC6, SMCHD1, SMCO2,
SMCO4, SMCR5, SMCR8, SMDT1, SMG1, SMG1P1, SMG1P3, SMG1P5, SMG5, SMG6, SMG7, SMG7-AS1, SMG8, SMG9, SMIM1, SMIM10L1, SMIM12, SMIM13, SMIM14, SMIM14-DT, SMIM15, SMIM19, SMIM2-AS1, SMIM20, SMIM26,
SMIM29, SMIM29-AS1, SMIM30, SMIM35, SMIM36, SMIM5, SMIM7, SMKR1, SMNDC1, SMO, SMOX, SMPD1, SMPD3, SMPD4, SMPD4BP, SMPDL3B, SMS, SMTN, SMTNL2, SMUG1, SMUG1-AS1, SMURF1, SMURF2, SMYD2, SMYD3,
SMYD4, SMYD5, SNAI1, SNAI2, SNAI3, SNAI3-AS1, SNAP23, SNAP25, SNAP25-AS1, SNAP29, SNAP47, SNAP91, SNAPC2, SNAPC3, SNAPC4, SNAPC5, SNAPIN, SNCA, SNCAIP, SNCAIP-AS2, SNCAIP-AS3, SNCB, SNCG, SND1, SNF8,
SNHG1, SNHG10, SNHG11, SNHG12, SNHG15, SNHG16, SNHG17, SNHG19, SNHG20, SNHG25, SNHG26, SNHG28, SNHG29, SNHG3, SNHG31, SNHG32, SNHG33, SNHG4, SNHG5, SNHG7, SNHG8, SNIP1, SNN, SNORA11F, SNORA13,
SNORA14B, SNORA16A, SNORA17A, SNORA21, SNORA24, SNORA24B, SNORA26, SNORA3A, SNORA41B, SNORA48, SNORA50C, SNORA57, SNORA68, SNORA73A, SNORA74C-1, SNORA74D, SNORA78, SNORA7A, SNORA80D, SNORA9, SNORC, SNORD101, SNORD104, SNORD114-15, SNORD114-20,
SNORD114-21, SNORD114-22, SNORD114-28, SNORD114-5, SNORD12C, SNORD15A, SNORD16, SNORD17, SNORD18A, SNORD2, SNORD21, SNORD25, SNORD26, SNORD27, SNORD28, SNORD37, SNORD38A, SNORD38B, SNORD42B, SNORD43, SNORD45A, SNORD45C, SNORD46, SNORD48, SNORD50B,
SNORD54, SNORD55, SNORD56B, SNORD58B, SNORD59A, SNORD60, SNORD65C, SNORD70, SNORD70B, SNORD84, SNORD93, SNORD95, SNORD96B, SNPH, SNRK, SNRNP200, SNRNP25, SNRNP27, SNRNP35, SNRNP40, SNRNP48, SNRNP70, SNRPA, SNRPA1, SNRPA1-DT,
SNRPB, SNRPB2, SNRPC, SNRPD1, SNRPD2, SNRPD3, SNRPE, SNRPF, SNRPF-DT, SNRPG, SNRPN, SNTB1, SNTB2, SNU13, SNUPN, SNURF, SNX1, SNX10, SNX10-AS1, SNX12, SNX13, SNX14, SNX15, SNX16, SNX17,
SNX18, SNX19, SNX21, SNX22, SNX24, SNX25, SNX27, SNX29, SNX29P2, SNX3, SNX30, SNX30-DT, SNX33, SNX4, SNX5, SNX6, SNX7, SNX8, SNX9, SOAT1, SOBP, SOCS1, SOCS2, SOCS2-AS1, SOCS3,
SOCS3-DT, SOCS4, SOCS5, SOCS6, SOCS7, SOD1, SOD2, SOD3, SON, SORBS1, SORBS2, SORBS3, SORCS2, SORCS3, SORD, SORD2P, SORL1, SORT1, SOS1, SOS2, SOWAHA, SOWAHC, SOX1, SOX11, SOX12,
SOX15, SOX17, SOX18, SOX2, SOX2-OT, SOX3, SOX30, SOX5, SOX6, SOX7, SOX8, SOX9, SOX9-AS1, SP1, SP100, SP110, SP140L, SP2, SP3, SP4, SP5, SP7, SP8, SP9, SPA17,
SPAAR, SPACA5, SPACA6, SPACA9, SPAG1, SPAG16, SPAG4, SPAG5, SPAG7, SPAG8, SPAG9, SPARC, SPARCL1, SPART, SPART-AS1, SPAST, SPATA1, SPATA13, SPATA17, SPATA2, SPATA20, SPATA24, SPATA2L, SPATA31G1, SPATA33,
SPATA4, SPATA41, SPATA6, SPATA7, SPATC1L, SPATS2, SPATS2L, SPC24, SPC25, SPCS2, SPCS3-AS1, SPDL1, SPDYA, SPECC1, SPECC1-DT, SPECC1L, SPECC1L-ADORA2A, SPECC1P2, SPEF1, SPEF2, SPEG, SPEN, SPESP1, SPG11, SPG21,
SPHK1, SPHK2, SPIB, SPICE1, SPICP4, SPIDR, SPIN1, SPIN2B, SPIN3, SPIN4, SPINDOC, SPINK13, SPINK2, SPINK4, SPINK5, SPINT2, SPIRE1, SPIRE2, SPMIP4, SPMIP6, SPNS1, SPNS2, SPNS3, SPO11, SPOCD1,
SPOCK1, SPOCK2, SPON2, SPOP, SPOPL, SPOUT1, SPP1, SPPL2A, SPPL2B, SPPL3, SPR, SPRED1, SPRED2, SPRED3, SPRING1, SPRTN, SPRY1, SPRY2, SPRY4, SPRYD3, SPRYD4, SPRYD7, SPSB1, SPSB3, SPSB4,
SPTAN1, SPTB, SPTBN1, SPTBN4, SPTBN5, SPTLC1, SPTLC1P1, SPTLC3, SPTY2D1, SPX, SPZ1, SQLE, SQLE-DT, SQOR, SQSTM1, SRA1, SRBD1, SRC, SRCAP, SRCAP-AS1, SRCIN1, SRD5A1, SRD5A3, SRD5A3-AS1, SREBF1,
SREBF2, SREK1, SREK1IP1, SRF, SRFBP1, SRGAP1, SRGAP2, SRGAP2B, SRGAP3, SRGAP3-AS2, SRI, SRM, SRMS, SRP14, SRP14-DT, SRP19, SRP54, SRP68, SRP72, SRP72P1, SRP9, SRPK1, SRPK2, SRPK3, SRPRA,
SRPRB, SRPX, SRPX2, SRRD, SRRM1, SRRM2, SRRM2-AS1, SRRM3, SRRM5, SRRT, SRSF1, SRSF10, SRSF11, SRSF2, SRSF3, SRSF4, SRSF5, SRSF7, SRSF8, SRSF9, SRXN1, SS18, SS18L1, SS18L2, SSB,
SSBP1, SSBP2, SSBP3, SSBP4, SSC4D, SSC5D, SSH1, SSH2, SSH3, SSMEM1, SSNA1, SSPN, SSPN-AS1, SSPOP, SSR1, SSR1P1, SSR1P2, SSR2, SSR3, SSRP1, SSTR2, SSTR5, SSTR5-AS1, SSX2IP, SSX5,
ST13, ST13P4, ST20, ST20-MTHFS, ST3GAL1, ST3GAL2, ST3GAL3, ST3GAL4, ST3GAL5, ST6GAL1, ST6GALNAC2, ST6GALNAC3, ST6GALNAC4, ST6GALNAC4P1, ST6GALNAC6, ST7-AS1, ST7-OT4, ST7L, ST8SIA1, ST8SIA2, ST8SIA5, ST8SIA6, ST8SIA6-AS1, STAB1, STAC2,
STAG1, STAG1-DT, STAG2, STAG3, STAG3L3, STAG3L4, STAG3L5P, STAM2, STAMBP, STAP2, STARD10, STARD13, STARD3, STARD3NL, STARD4, STARD5, STARD7, STARD9, STAT1, STAT2, STAT3, STAT4, STAT4-AS1, STAT5B, STAT6,
STAU1, STAU2, STAU2-AS1, STC2, STEAP1, STEAP2, STEAP2-AS1, STEAP3, STEEP1, STIL, STIM1, STIM1-AS1, STIM2, STIM2-AS1, STIMATE, STIMATE-MUSTN1, STING1, STIP1, STK10, STK11, STK11IP, STK16, STK17A, STK17B, STK24,
STK25, STK3, STK32B, STK32C, STK33, STK35, STK36, STK38, STK38L, STK4, STK4-DT, STK40, STKLD1, STMN1, STMN3, STMND1, STMP1, STN1, STOM, STOML1, STOML2, STON1, STON2, STOX1, STPG1,
STRA6, STRADA, STRADB, STRBP, STRC, STRIP1, STRN, STRN3, STRN4, STT3A, STT3A-AS1, STT3B, STUB1, STUB1-DT, STUM, STX10, STX12, STX16, STX16-NPEPL1, STX17, STX18, STX18-AS1, STX1A, STX1B, STX3,
STX4, STX5, STX5-DT, STX6, STX7, STX8, STXBP1, STXBP2, STXBP3, STXBP5, STXBP5-AS1, STXBP5L, STXBP6, STYK1, STYXL1, SUB1, SUCLA2, SUCLA2-AS1, SUCLG1, SUCLG2, SUCLG2-DT, SUCO, SUDS3, SUFU, SUGCT,
SUGCT-AS1, SUGP1, SUGP2, SUGT1, SUGT1-DT, SUGT1P1, SUGT1P3, SUGT1P4-STRA6LP, SUGT1P4-STRA6LP-CCDC180, SULF1, SULF2, SULT1A1, SULT1B1, SULT1C2, SULT1C4, SULT1E1, SULT2B1, SULT4A1, SULT6B1, SUMF2, SUMO2, SUMO3, SUN1, SUN2, SUN3,
SUPT20H, SUPT3H, SUPT4H1, SUPT5H, SUPT7L, SUPV3L1, SURF1, SURF2, SURF4, SUSD1, SUSD2, SUSD3, SUSD4, SUSD5, SUSD6, SUV39H1, SUZ12, SV2B, SV2C, SVBP, SVEP1, SVIL, SVIP, SVOP, SWAP70,
SWI5, SWSAP1, SWT1, SYAP1, SYBU, SYCE1, SYCE2, SYCE3, SYCP2, SYCP2L, SYDE1, SYDE2, SYF2, SYMPK, SYN1, SYN2, SYN3, SYNC, SYNCRIP, SYNDIG1, SYNDIG1L, SYNE1, SYNE1-AS1, SYNE2, SYNE3,
SYNE4, SYNGAP1, SYNGR1, SYNGR2, SYNGR3, SYNGR4, SYNJ1, SYNJ2, SYNJ2BP, SYNJ2BP-COX16, SYNM, SYNPO, SYNPO2, SYNRG, SYP, SYPL2, SYS1, SYS1-DBNDD2, SYT1, SYT11, SYT12, SYT14, SYT17, SYT3, SYT5,
SYT6, SYT7, SYT8, SYT9, SYT9-AS1, SYTL1, SYTL2, SYTL3, SYVN1, SZRD1, SZT2, TAB1, TAB2, TAB3, TACC1, TACC2, TACC3, TACO1, TACR1, TACR3, TADA1, TADA2A, TADA2B, TADA3, TAF1,
TAF10, TAF11, TAF12, TAF13, TAF15, TAF1A, TAF1A-AS1, TAF1B, TAF1C, TAF1D, TAF2, TAF3, TAF4, TAF4B, TAF5, TAF5L, TAF6, TAF6L, TAF8, TAF9, TAF9B, TAFA2, TAFA5, TAFAZZIN, TAGAP-AS1,
TAGLN, TAGLN2, TALDO1, TAMALIN, TAMM41, TANC1, TANC2, TANGO2, TANGO6, TANK, TAOK1, TAOK3, TAP1, TAP2, TAPBP, TAPT1, TAPT1-AS1, TARBP1, TARBP2, TARID, TARS1, TARS2, TARS3, TAS1R1, TAS2R1,
TASOR, TASOR2, TASP1, TAT, TATDN1, TATDN2, TATDN3, TAX1BP1, TAX1BP1-AS1, TAX1BP3, TBC1D1, TBC1D10A, TBC1D10B, TBC1D12, TBC1D13, TBC1D14, TBC1D15, TBC1D16, TBC1D17, TBC1D19, TBC1D22A, TBC1D22B, TBC1D23, TBC1D24, TBC1D25,
TBC1D28, TBC1D2B, TBC1D32, TBC1D3P7, TBC1D4, TBC1D5, TBC1D8, TBC1D8-AS1, TBC1D9, TBC1D9B, TBCA, TBCC, TBCCD1, TBCD, TBCEL, TBCK, TBK1, TBKBP1, TBL1X, TBL1XR1, TBL2, TBL3, TBP, TBPL1, TBR1,
TBX1, TBX10, TBX15, TBX18, TBX2, TBX20, TBX21, TBX3, TBX5, TBX5-AS1, TBX6, TBXAS1, TBXT, TC2N, TCAF1, TCAIM, TCAM1P, TCAP, TCEA1, TCEA2, TCEA3, TCEAL3, TCEANC, TCEANC2, TCERG1,
TCERG1L, TCF12, TCF20, TCF21, TCF25, TCF3, TCF4, TCF7, TCF7L1, TCF7L2, TCFL5, TCHP, TCIM, TCIRG1, TCOF1, TCP1, TCP11, TCP11L1, TCP11L2, TCP11X3P, TCTA, TCTN1, TCTN2, TCTN3, TDG,
TDH, TDO2, TDP1, TDP2, TDRD3, TDRD7, TDRKH, TDRKH-AS1, TDRP, TEAD1, TEAD2, TEAD3, TEAD4, TEC, TECPR1, TECPR2, TEDC1, TEDC2, TEDC2-AS1, TEF, TEFM, TEK, TEKT2, TEKT4, TENM2,
TENM3, TENM4, TENM4-AS1, TENT2, TENT4A, TENT4B, TENT5A, TENT5C-DT, TEP1, TEPSIN, TERF1, TERF2, TERT, TES, TESMIN, TET1, TET2, TET3, TEX10, TEX12, TEX14, TEX14BP, TEX2, TEX22, TEX26-AS2,
TEX261, TEX264, TEX30, TEX38, TEX41, TEX53, TEX9, TFAM, TFAP2A, TFAP2C, TFAP4, TFB1M, TFB2M, TFCP2, TFCP2L1, TFDP1, TFDP2, TFE3, TFEB, TFF1, TFF3, TFG, TFIP11, TFIP11-DT, TFPI,
TFPI2, TFPT, TFR2, TFRC, TG, TGDS, TGFA, TGFB1, TGFB1I1, TGFB2, TGFB3, TGFBI, TGFBR1, TGFBR2, TGFBR3, TGFBR3L, TGFBRAP1, TGIF1, TGIF2, TGIF2-RAB5IF, TGILR, TGM2, TGM5, TGOLN2, TGS1,
TH2LCRR, THADA, THAP1, THAP10, THAP11, THAP12, THAP3, THAP4, THAP6, THAP7, THAP7-AS1, THAP8, THAP9-AS1, THBD, THBS1, THBS3, THBS3-AS1, THBS4, THBS4-AS1, THEM4, THEM6, THG1L, THNSL1, THNSL2, THOC1,
THOC2, THOC3, THOC5, THOC6, THOC7, THOP1, THPO, THRA, THRAP3, THRB, THRSP, THSD1, THSD4, THSD7A, THSD7B, THTPA, THUMPD1, THUMPD2, THUMPD3, THUMPD3-AS1, THY1, THYN1, TIA1, TIAF1, TIAL1,
TIAM1, TIAM1-AS1, TIAM2, TICAM1, TICAM2, TIE1, TIFA, TIGAR, TIGD1, TIGD2, TIGD3, TIGD4, TIGD5, TIGD6, TIGD7, TILRLS, TIMCC, TIMELESS, TIMM10, TIMM13, TIMM17A, TIMM21, TIMM22, TIMM23, TIMM23B,
TIMM29, TIMM44, TIMM50, TIMM8A, TIMM8B, TIMM9, TIMMDC1, TIMP1, TIMP2, TIMP3, TINAGL1, TINCR, TIPARP, TIPE1, TIPE2, TIPE3, TIPIN, TIPRL, TIRAP, TIRAP-AS1, TJAP1, TJP1, TJP2, TJP3, TK1,
TK2, TKFC, TKT, TLCD1, TLCD2, TLCD3A, TLCD3B, TLCD4, TLCD4-RWDD3, TLCD5, TLDC2, TLE1, TLE1-DT, TLE2, TLE3, TLE4, TLE5, TLE6, TLK1, TLK2, TLL1, TLL2, TLN1, TLN2, TLNRD1,
TLR1, TLR4, TLR5, TLR6, TLX3, TM2D1, TM2D2, TM2D3, TM4SF1, TM4SF1-AS1, TM4SF18, TM4SF19, TM4SF19-AS1, TM4SF4, TM6SF1, TM6SF2, TM7SF2, TM7SF3, TM9SF1, TM9SF2, TM9SF3, TM9SF4, TMA16, TMA7, TMA7B,
TMBIM1, TMBIM4, TMBIM6, TMC1, TMC4, TMC6, TMC7, TMC8, TMCC1, TMCC1-DT, TMCC2, TMCC3, TMCO1, TMCO2, TMCO4, TMCO5A, TMED1, TMED2, TMED7, TMED7-TICAM2, TMED9, TMEFF1, TMEM100, TMEM101, TMEM105,
TMEM106B, TMEM106C, TMEM107, TMEM108, TMEM109, TMEM114, TMEM115, TMEM116, TMEM117, TMEM120A, TMEM120B, TMEM121, TMEM121B, TMEM123, TMEM123-DT, TMEM126A, TMEM127, TMEM128, TMEM129, TMEM130, TMEM131, TMEM131L, TMEM132A, TMEM132B, TMEM132E,
TMEM132E-DT, TMEM134, TMEM135, TMEM138, TMEM139, TMEM140, TMEM141, TMEM143, TMEM144, TMEM145, TMEM147, TMEM147-AS1, TMEM14A, TMEM14B, TMEM14B-DT, TMEM14C, TMEM150A, TMEM150C, TMEM151A, TMEM154, TMEM156, TMEM158, TMEM160, TMEM161B, TMEM161B-DT,
TMEM164, TMEM165, TMEM167A, TMEM167B, TMEM167B-DT, TMEM168, TMEM169, TMEM170A, TMEM170B, TMEM171, TMEM174, TMEM175, TMEM177, TMEM178A, TMEM178B, TMEM179, TMEM179B, TMEM18, TMEM181, TMEM183A, TMEM184A, TMEM184B, TMEM184B-AS1, TMEM185B, TMEM186,
TMEM187, TMEM191A, TMEM192, TMEM198, TMEM198B, TMEM200A, TMEM200B, TMEM201, TMEM203, TMEM205, TMEM208, TMEM209, TMEM210, TMEM216, TMEM217, TMEM219, TMEM220, TMEM221, TMEM222, TMEM223, TMEM229A, TMEM229B, TMEM230, TMEM231, TMEM232,
TMEM233, TMEM237, TMEM238, TMEM240, TMEM242, TMEM243, TMEM244, TMEM245, TMEM248, TMEM250, TMEM253, TMEM254, TMEM255B, TMEM256, TMEM259, TMEM26, TMEM260, TMEM263, TMEM263-DT, TMEM266, TMEM266-AS1, TMEM267, TMEM268, TMEM271, TMEM273,
TMEM30A-DT, TMEM30CP, TMEM33, TMEM35B, TMEM37, TMEM38A, TMEM39A, TMEM39B, TMEM41A, TMEM41B, TMEM42, TMEM44, TMEM45A, TMEM47, TMEM50A, TMEM50B, TMEM51, TMEM51-AS1, TMEM51-AS2, TMEM52, TMEM52B, TMEM54, TMEM59, TMEM59L, TMEM62,
TMEM63A, TMEM64, TMEM65, TMEM67, TMEM68, TMEM69, TMEM70, TMEM71, TMEM72-AS1, TMEM74, TMEM74B, TMEM79, TMEM82, TMEM86A, TMEM87A, TMEM87B, TMEM8B, TMEM9, TMEM91, TMEM94, TMEM97, TMEM98, TMEM9B, TMF1, TMIGD3,
TMLHE, TMOD1, TMOD3, TMPO, TMPPE, TMPRSS3, TMPRSS4, TMSB10, TMSB15B, TMSB4X, TMSB4XP4, TMT1B, TMTC1, TMTC2, TMTC3, TMTC4, TMX1, TMX3, TMX4, TNC, TNFAIP1, TNFAIP2, TNFAIP3, TNFAIP6, TNFRSF10A,
TNFRSF10A-DT, TNFRSF10B, TNFRSF10C, TNFRSF10D, TNFRSF11A, TNFRSF11B, TNFRSF12A, TNFRSF14, TNFRSF18, TNFRSF19, TNFRSF1A, TNFRSF21, TNFRSF8, TNFRSF9, TNFSF13, TNFSF13B, TNFSF15, TNFSF4, TNFSF9, TNIK, TNIP1, TNIP2, TNIP3, TNK1, TNK2,
TNKS, TNKS2, TNKS2-DT, TNNC2, TNNI2, TNNI3K, TNNT1, TNNT2, TNNT3, TNP1, TNPO1, TNPO2, TNPO3, TNRC18, TNRC6A, TNRC6B, TNRC6C, TNRC6C-AS1, TNS1, TNS2, TNS2-AS1, TNS3, TNS4, TNXB, TOB1,
TOB1-AS1, TOB2, TOE1, TOGARAM1, TOGARAM2, TOLLIP, TOLLIP-DT, TOM1, TOM1L2, TOMM20, TOMM20L, TOMM22, TOMM5, TOMM6, TOMM7, TOMM70, TONSL, TOP1, TOP1MT, TOP2A, TOP2B, TOP3A, TOP3B, TOP6BL, TOPBP1,
TOPORS, TOR1A, TOR1AIP1, TOR1AIP2, TOR1B, TOR2A, TOR3A, TOR4A, TOX, TOX-DT, TOX2, TOX3, TOX4, TP53, TP53BP1, TP53BP2, TP53I11, TP53I13, TP53I3, TP53INP1, TP53INP2, TP53TG1, TP53TG5, TP73, TP73-AS2,
TPBG, TPBGL, TPCN1, TPCN2, TPD52, TPD52L1, TPD52L2, TPGS1, TPGS2, TPH2, TPI1, TPI1P2, TPK1, TPM1, TPM2, TPM3, TPM4, TPP1, TPP2, TPPP, TPPP3, TPR, TPRA1, TPRG1, TPRG1L,
TPRKB, TPRKBP1, TPRN, TPSG1, TPSP2, TPST1, TPST2, TPT1, TPTEP1, TPX2, TRA2A, TRA2B, TRABD, TRABD2B, TRAC, TRADD, TRAF1, TRAF2, TRAF3, TRAF3IP2, TRAF3IP2-AS1, TRAF4, TRAF5, TRAF6, TRAF7,
TRAFD1, TRAIP, TRAJ10, TRAJ18, TRAJ19, TRAJ21, TRAJ23, TRAJ24, TRAJ25, TRAJ26, TRAJ27, TRAJ29, TRAJ30, TRAJ31, TRAJ35, TRAJ41, TRAJ42, TRAJ43, TRAJ44, TRAJ45, TRAJ46, TRAJ48, TRAJ49, TRAJ50, TRAJ51,
TRAJ52, TRAJ53, TRAJ54, TRAJ55, TRAJ56, TRAJ57, TRAJ59, TRAJ60, TRAJ61, TRAJ7, TRAK1, TRAK2, TRAM1, TRAM1L1, TRAM2, TRAM2-AS1, TRANK1, TRAP1, TRAPPC1, TRAPPC10, TRAPPC11, TRAPPC12, TRAPPC13, TRAPPC14, TRAPPC2B,
TRAPPC2L, TRAPPC3, TRAPPC4, TRAPPC5, TRAPPC6A, TRAPPC6B, TRAPPC8, TRAPPC9, TRAV12-2, TRAV13-1, TRAV13-2, TRAV17, TRAV26-1, TRAV29DV5, TRAV30, TRAV32, TRAV35, TRAV36DV7, TRAV38-1, TRAV39, TRAV40, TRAV41, TRAV5, TRAV8-2, TRAV8-3,
TRAV8-6, TRBV12-2, TRBV12-3, TRBV12-4, TRBV13, TRBV20-1, TRBV30, TRBV8-1, TRCR1, TRD-AS1, TRDMT1, TRDV3, TREM1, TREML4, TRERF1, TREX1, TREX2, TRG-AS1, TRGV1, TRGV5P, TRGV7, TRGV9, TRIAP1, TRIB1, TRIB2,
TRIB3, TRIDDENT, TRIL, TRIM11, TRIM11-AS1, TRIM13, TRIM14, TRIM15, TRIM16, TRIM16L, TRIM2, TRIM23, TRIM24, TRIM25, TRIM26, TRIM27, TRIM28, TRIM29, TRIM3, TRIM31, TRIM32, TRIM33, TRIM34, TRIM35, TRIM36,
TRIM39, TRIM4, TRIM41, TRIM44, TRIM46, TRIM47, TRIM5, TRIM52, TRIM54, TRIM55, TRIM56, TRIM58, TRIM6, TRIM6-TRIM34, TRIM62, TRIM63, TRIM65, TRIM66, TRIM67, TRIM68, TRIM69, TRIM7, TRIM71, TRIM8, TRIM80P,
TRIM9, TRIML2, TRIO, TRIOBP, TRIP10, TRIP11, TRIP12, TRIP13, TRIP4, TRIP6, TRIQK, TRIR, TRMT1, TRMT10A, TRMT10B, TRMT10C, TRMT112, TRMT13, TRMT1L, TRMT2A, TRMT44, TRMT5, TRMT6, TRMT61A, TRMT61B,
TRMT9B, TRMU, TRNAU1AP, TRNP1, TRNT1, TROAP, TRPC1, TRPC2, TRPC4, TRPC4AP, TRPC6, TRPC6P3, TRPC6P5, TRPC6P7, TRPM1, TRPM3, TRPM4, TRPM6, TRPM7, TRPM8, TRPS1, TRPT1, TRPV2, TRPV3, TRUB1,
TRUB2, TSC1, TSC2, TSC22D1, TSC22D1-AS1, TSC22D2, TSC22D3, TSC22D4, TSEN15, TSEN2, TSEN34, TSEN54, TSFM, TSG101, TSGA10, TSHR, TSHZ1, TSHZ2, TSHZ3, TSKU, TSKU-AS1, TSLIG1, TSLIG2, TSLIG3B, TSLIG3C,
TSLP, TSN, TSNARE1, TSNAX, TSNAX-DISC1, TSNAX-DT, TSNAXIP1, TSPAN1, TSPAN10, TSPAN11, TSPAN12, TSPAN13, TSPAN14, TSPAN17, TSPAN18, TSPAN18-AS1, TSPAN19, TSPAN3, TSPAN31, TSPAN32, TSPAN33, TSPAN4, TSPAN5, TSPAN6, TSPAN9,
TSPEAR, TSPEAR-AS1, TSPO, TSPY26P, TSPYL2, TSR1, TSR2, TSR3, TSSC4, TSSK3, TSSK6, TST, TSTD2, TSTD3, TTBK2, TTC1, TTC13, TTC14, TTC14-DT, TTC17, TTC19, TTC21A, TTC21B, TTC23, TTC23L,
TTC23L-AS1, TTC24, TTC27, TTC28, TTC28-AS1, TTC3, TTC31, TTC32, TTC33, TTC34, TTC38, TTC39A, TTC39C, TTC39C-AS1, TTC4, TTC5, TTC6, TTC7A, TTC7B, TTC7B-AS1, TTC7B-AS2, TTC8, TTC9, TTC9-DT, TTC9B,
TTC9C, TTF1, TTF2, TTI1, TTI2, TTL, TTLL1, TTLL10, TTLL10-AS1, TTLL11, TTLL11-IT1, TTLL12, TTLL13, TTLL3, TTLL4, TTLL6, TTLL7, TTLL9, TTPAL, TTYH1, TTYH2, TTYH3, TUB, TUBA1A, TUBA1B,
TUBA1C, TUBA3FP, TUBA4A, TUBA4B, TUBA8, TUBAP10, TUBB, TUBB2A, TUBB2B, TUBB3, TUBB4A, TUBB4B, TUBB6, TUBB7P, TUBB8, TUBB8P1, TUBB8P4, TUBB8P6, TUBB8P7, TUBBP1, TUBD1, TUBE1, TUBG1, TUBG2, TUBGCP2,
TUBGCP3, TUBGCP4, TUBGCP5, TUBGCP6, TUFM, TUFT1, TULP3, TULP4, TUNAR, TUSC2, TUSC3, TUT1, TUT4, TUT7, TVP23B, TVP23C, TVP23C-CDRT4, TWF1, TWF2, TWF2-DT, TWIST1, TWIST2, TWNK, TWSG1, TWSG1-DT,
TXK, TXLNA, TXLNB, TXLNG, TXN, TXN2, TXNDC11, TXNDC12, TXNDC15, TXNDC16, TXNDC17, TXNDC2, TXNDC5, TXNDC8, TXNDC9, TXNIP, TXNL1, TXNL4A, TXNL4B, TXNRD1, TXNRD1-AS1, TXNRD2, TXNRD3, TYK2, TYMP,
TYMS, TYRO3, TYRP1, TYSND1, TYW1, TYW1B, TYW2, TYW3, TYW5, TZMP1, U2AF1L4, U2AF2, U2SURP, U2SURP-AS1, U47924.2, U8, UACA, UAP1, UAP1L1, UBA1, UBA2, UBA3, UBA5, UBA52, UBA6,
UBA6-DT, UBA7, UBAC1, UBAC2, UBALD1, UBALD2, UBAP1, UBAP2, UBAP2L, UBASH3B, UBB, UBC, UBE2A, UBE2B, UBE2C, UBE2D1, UBE2D2, UBE2D3, UBE2D4, UBE2E1, UBE2E2, UBE2E2-DT, UBE2E3, UBE2F, UBE2F-SCLY,
UBE2FP3, UBE2G1, UBE2H, UBE2I, UBE2J1, UBE2J2, UBE2K, UBE2L3, UBE2L5, UBE2L6, UBE2M, UBE2N, UBE2O, UBE2Q1, UBE2Q1-AS1, UBE2Q2, UBE2Q2P1, UBE2Q2P13, UBE2Q2P2, UBE2Q2P6, UBE2R2, UBE2R2-AS1, UBE2S, UBE2T, UBE2V1,
UBE2V1P10, UBE2V1P4, UBE2V1P5, UBE2V2, UBE2W, UBE2Z, UBE3A, UBE3B, UBE3C, UBE3D, UBE4A, UBE4B, UBFD1, UBIAD1, UBL3, UBL4A, UBL5, UBL7, UBL7-DT, UBN1, UBOX5, UBP1, UBQLN1, UBQLN1-AS1, UBQLN2,
UBQLN4, UBR1, UBR2, UBR3, UBR4, UBR5, UBR7, UBTF, UBXN1, UBXN11, UBXN2A, UBXN2B, UBXN4, UBXN6, UCHL1, UCHL1-DT, UCHL3, UCHL5, UCK1, UCK2, UCKL1, UCN, UCN2, UCP2, UEVLD,
UFC1, UFD1, UFL1, UFSP1, UGCG, UGDH, UGDH-AS1, UGGT1, UGP2, UGT2A3, UGT2B7, UHMK1, UHRF1, UHRF2, UICLM, UIMC1, ULBP1, ULBP2, ULBP3, ULK1, ULK2, ULK3, ULK4, UMAD1, UMPS,
UNC119, UNC119B, UNC13A, UNC13B, UNC13D, UNC45A, UNC50, UNC5A, UNC5B, UNC5B-AS1, UNC5C, UNC79, UNC80, UNC93B1, UNCX, UNG, UNK, UNKL, UNKL-AS1, UPF1, UPF2, UPF3A, UPK3B, UPP1, UPP2,
UPRT, UQCC1, UQCC2, UQCC3, UQCC4, UQCC5, UQCC6, UQCR10, UQCR11, UQCRB, UQCRB-AS1, UQCRBP2, UQCRC1, UQCRC2, UQCRFS1-DT, UQCRH, UQCRHL, URAHP, URB1, URB2, URGCP, URGCP-MRPS24, URI1, URM1, UROD,
USE1, USF2, USH1G, USHBP1, USO1, USP10, USP11, USP12, USP13, USP14, USP15, USP16, USP19, USP2, USP2-AS1, USP20, USP21, USP22, USP24, USP25, USP27X, USP27X-DT, USP28, USP3, USP3-AS1,
USP30, USP31, USP32, USP32P1, USP33, USP34, USP34-DT, USP35, USP36, USP37, USP38, USP38-DT, USP39, USP4, USP40, USP42, USP43, USP44, USP45, USP46, USP47, USP49, USP51, USP53, USP54,
USP6NL-AS1, USP7, USP8, USP9X, USPL1, UST, UTP11, UTP14A, UTP15, UTP18, UTP20, UTP23, UTP25, UTP3, UTP4, UTP6, UTRN, UTS2B, UVRAG, UVSSA, UXS1, UXT, VAC14, VAMP1, VAMP2,
VAMP3, VAMP4, VAMP5, VAMP7, VAMP8, VANGL1, VANGL2, VAPA, VAPB, VARS1, VARS2, VASH1, VASH2, VASN, VASP, VAT1, VAT1L, Vault-3, VAV2, VAV3, VAX2, VCAM1, VCAN, VCF2, VCL,
VCP, VCPKMT, VDAC1, VDAC2, VDR, VEGFA, VEGFB, VEGFC, VEGFD, VENTX, VEPH1, VEZF1, VEZT, VGF, VGLL2, VGLL4, VHL, VHRT, VIL1, VILL, VIM, VIM-AS1, VIPAS39, VIRMA, VIRMA-DT,
VIT, VKORC1, VKORC1L1, VLDLR, VLDLR-AS1, VMA12, VMA21, VMA22, VMAC, VMP1, VN2R10P, VNN3P, VOPP1, VPREB3, VPS11, VPS13A, VPS13A-AS1, VPS13B, VPS13B-DT, VPS13C, VPS13D, VPS16, VPS18, VPS25, VPS26A,
VPS26B, VPS26C, VPS28, VPS29, VPS33A, VPS33B, VPS33B-DT, VPS35, VPS35L, VPS36, VPS37A, VPS37B, VPS37C, VPS37D, VPS39, VPS41, VPS45, VPS4A, VPS4B, VPS50, VPS51, VPS51P18, VPS52, VPS53, VPS54,
VPS72, VPS8, VPS9D1, VPS9D1-AS1, VRK1, VRK2, VRK3, VRTN, VSIG1, VSIG10, VSIG10L, VSIR, VSNL1, VSTM2A, VSTM2B, VSTM2B-DT, VSTM2L, VSTM4, VTA1, VTI1A, VTI1B, VTN, VTRNA1-1, VTRNA1-2, VTRNA1-3,
VTRNA2-1, VWA1, VWA3B, VWA5A, VWA5B1, VWA5B2, VWA7, VWA8, VWA8-AS1, VWC2L, VWCE, VXN, WAC, WAPL, WAPL-DT, WARS1, WASF1, WASF2, WASF3, WASHC2A, WASHC2C, WASHC2FP, WASHC3, WASHC4, WASHC5,
WASL, WASL-DT, WBP1, WBP2, WBP4, WDCP, WDFY1, WDFY2, WDFY3, WDFY3-AS2, WDFY4, WDHD1, WDPCP, WDR1, WDR11, WDR11-DT, WDR12, WDR13, WDR17, WDR18, WDR24, WDR25, WDR26, WDR27, WDR3,
WDR31, WDR36, WDR37, WDR38, WDR41, WDR43, WDR44, WDR45, WDR45B, WDR46, WDR47, WDR48, WDR53, WDR54, WDR55, WDR6, WDR62, WDR64, WDR7, WDR70, WDR73, WDR74, WDR75, WDR76, WDR77,
WDR81, WDR82, WDR83, WDR83OS, WDR87, WDR89, WDR90, WDR91, WDR93, WDTC1, WEE1, WEE2-AS1, WEE2P1, WFDC1, WFDC21P, WFDC3, WFIKKN1, WHAMM, WHR1, WHRN, WHSC1L2P, WIF1, WIPF1, WIPF1-AS1, WIPF2,
WIPF3, WIPI1, WIPI2, WIZ, WNK1, WNK4, WNT1, WNT10A, WNT10B, WNT11, WNT16, WNT2, WNT2B, WNT3, WNT5A, WNT5A-AS1, WNT5B, WNT6, WNT7A, WNT7B, WNT9A, WNT9B, WRAP53, WRAP73, WRN,
WRNIP1, WSB1, WSB2, WSCD1, WSCD2, WT1, WT1-AS, WTAP, WTAPP1, WTIP, WWC1, WWC2, WWC2-AS1, WWC2-AS2, WWC3, WWOX, WWP1, WWP2, WWTR1, WWTR1-AS1, XAB2, XDH, XG, XIAP, XIRP1,
XIRP2, XIST, XK, XKR4, XKR4-AS1, XKR5, XKR6, XKR7, XKR8, XKR9, XNDC1N, XPA, XPC, XPNPEP1, XPNPEP2, XPNPEP3, XPO1, XPO4, XPO5, XPO6, XPO7, XPOT, XPOTP1, XRCC2, XRCC4,
XRCC5, XRCC6, XRCC6P2, XRCC6P3, XRN1, XRN2, XRRA1, XTBD1, XXYLT1, XXYLT1-AS2, XYLB, XYLT1, XYLT2, YAF2, YAP1, YAP1-DT, YARS1, YBEY, YBX1, YBX3, YDJC, YEATS4, YES1, YIF1A, YIF1B,
YIPF1, YIPF2, YIPF3, YIPF4, YIPF5, YIPF6, YJU2, YJU2B, YKT6, YLPM1, YME1L1, YOD1, YPEL1, YPEL2, YPEL4, YPEL5, YRDC, YTHDC1, YTHDC2, YTHDF1, YTHDF2, YTHDF3, YWHAB, YWHAE, YWHAG,
YWHAH, YWHAQ, YWHAZ, YY1, YY1AP1, Y_RNA, Z82214.1, Z82217.1, Z82244.2, Z85994.1, Z93241.1, Z93930.3, Z94721.1, Z95114.4, Z95331.1, Z97653.1, Z98752.4, Z99572.1, Z99774.1, Z99943.1, ZACN, ZAR1L, ZBBX, ZBED1, ZBED11,
ZBED5, ZBED5-AS1, ZBED6, ZBED8, ZBED8L, ZBP1, ZBTB1, ZBTB11, ZBTB11-AS1, ZBTB12, ZBTB14, ZBTB16, ZBTB17, ZBTB18, ZBTB2, ZBTB20, ZBTB20-AS5, ZBTB21, ZBTB22, ZBTB24, ZBTB25, ZBTB26, ZBTB3, ZBTB33, ZBTB34,
ZBTB35, ZBTB37, ZBTB38, ZBTB39, ZBTB4, ZBTB40, ZBTB41, ZBTB42, ZBTB44, ZBTB44-DT, ZBTB45, ZBTB46, ZBTB47, ZBTB49, ZBTB5, ZBTB6, ZBTB7A, ZBTB7C, ZBTB9, ZC2HC1A, ZC2HC1C, ZC3H10, ZC3H11A, ZC3H12A, ZC3H12C,
ZC3H13, ZC3H15, ZC3H18, ZC3H3, ZC3H4, ZC3H6, ZC3H7A, ZC3H7B, ZC3H8, ZC3HAV1, ZC3HAV1L, ZC3HC1, ZC4H2, ZCCHC12, ZCCHC14, ZCCHC17, ZCCHC18, ZCCHC2, ZCCHC24, ZCCHC4, ZCCHC7, ZCCHC8, ZCCHC9, ZCRB1, ZCWPW1,
ZCWPW2, ZDHHC1, ZDHHC13, ZDHHC14, ZDHHC15, ZDHHC16, ZDHHC17, ZDHHC18, ZDHHC2, ZDHHC20, ZDHHC20P2, ZDHHC21, ZDHHC22, ZDHHC23, ZDHHC24, ZDHHC3, ZDHHC4, ZDHHC5, ZDHHC6, ZDHHC7, ZDHHC8BP, ZEB1, ZEB1-AS1, ZEB2, ZEB2-AS1,
ZER1, ZFAND1, ZFAND2A, ZFAND2A-DT, ZFAND2B, ZFAND3, ZFAND3-DT, ZFAND4, ZFAND5, ZFAND6, ZFAS1, ZFAT, ZFC3H1, ZFHX2, ZFHX3, ZFHX4, ZFHX4-AS1, ZFP1, ZFP14, ZFP2, ZFP30, ZFP36, ZFP36L1, ZFP36L2, ZFP37,
ZFP41, ZFP42, ZFP57, ZFP62, ZFP64, ZFP69, ZFP69B, ZFP82, ZFP90, ZFPL1, ZFPM1, ZFPM2, ZFR, ZFR2, ZFTA, ZFTRAF1, ZFX, ZFX-AS1, ZFYVE1, ZFYVE19, ZFYVE21, ZFYVE26, ZFYVE27, ZFYVE28, ZFYVE9,
ZG16B, ZGPAT, ZGRF1, ZHX1, ZHX1-C8orf76, ZHX2, ZHX3, ZIC1, ZIC2, ZIC4, ZIC5, ZKSCAN1, ZKSCAN2, ZKSCAN2-DT, ZKSCAN3, ZKSCAN4, ZKSCAN5, ZKSCAN7, ZKSCAN7P1, ZKSCAN8, ZMAT1, ZMAT2, ZMAT3, ZMAT4, ZMAT5,
ZMIZ1, ZMIZ1-AS1, ZMIZ2, ZMPSTE24, ZMYM3, ZMYM4, ZMYM5, ZMYM6, ZMYND11, ZMYND19, ZMYND8, ZNF10, ZNF100, ZNF101, ZNF106, ZNF107, ZNF112, ZNF114, ZNF121, ZNF133, ZNF134, ZNF136, ZNF138, ZNF14, ZNF140,
ZNF141, ZNF143, ZNF143-AS1, ZNF148, ZNF155, ZNF16, ZNF160, ZNF165, ZNF169, ZNF17, ZNF174, ZNF175, ZNF18, ZNF180, ZNF181, ZNF182, ZNF184, ZNF185, ZNF19, ZNF2, ZNF20, ZNF200, ZNF202, ZNF205, ZNF207,
ZNF211, ZNF212, ZNF213, ZNF213-AS1, ZNF214, ZNF215, ZNF217, ZNF219, ZNF22-AS1, ZNF221, ZNF223, ZNF224, ZNF225, ZNF225-AS1, ZNF227, ZNF23, ZNF230, ZNF230-DT, ZNF232, ZNF232-AS1, ZNF233, ZNF235, ZNF236, ZNF236-DT, ZNF239,
ZNF24, ZNF248, ZNF25, ZNF25-DT, ZNF250, ZNF251, ZNF252P, ZNF252P-AS1, ZNF254, ZNF256, ZNF26, ZNF263, ZNF264, ZNF266, ZNF267, ZNF268, ZNF271P, ZNF273, ZNF274, ZNF276, ZNF276-AS1, ZNF277, ZNF277-AS1, ZNF28, ZNF280A,
ZNF280B, ZNF280C, ZNF280D, ZNF281, ZNF282, ZNF283, ZNF284, ZNF285, ZNF286A, ZNF292, ZNF295-AS1, ZNF3, ZNF30, ZNF300, ZNF302, ZNF304, ZNF316, ZNF317, ZNF318, ZNF32, ZNF321P, ZNF322, ZNF324, ZNF326, ZNF329,
ZNF331, ZNF333, ZNF335, ZNF337, ZNF337-AS1, ZNF33B, ZNF34, ZNF341, ZNF341-AS1, ZNF343, ZNF346, ZNF35, ZNF350, ZNF354A, ZNF354B, ZNF354C, ZNF358, ZNF362, ZNF365, ZNF366, ZNF367, ZNF37A, ZNF382, ZNF383, ZNF384,
ZNF385A, ZNF385D, ZNF385D-AS2, ZNF391, ZNF394, ZNF395, ZNF396, ZNF397, ZNF398, ZNF407, ZNF407-AS1, ZNF408, ZNF41, ZNF410, ZNF414, ZNF415, ZNF416, ZNF417, ZNF420, ZNF423, ZNF425, ZNF426, ZNF426-DT, ZNF43, ZNF430,
ZNF432, ZNF433, ZNF433-AS1, ZNF436, ZNF436-AS1, ZNF438, ZNF439, ZNF440, ZNF441, ZNF442, ZNF443, ZNF444, ZNF446, ZNF449, ZNF45, ZNF451, ZNF460, ZNF460-AS1, ZNF461, ZNF467, ZNF468, ZNF470, ZNF470-DT, ZNF471, ZNF473,
ZNF473-AS1, ZNF474, ZNF474-AS1, ZNF475, ZNF48, ZNF480, ZNF483, ZNF484, ZNF485, ZNF486, ZNF487, ZNF488, ZNF490, ZNF491, ZNF492, ZNF496, ZNF497, ZNF500, ZNF502, ZNF503, ZNF503-AS1, ZNF503-AS2, ZNF507, ZNF510, ZNF511,
ZNF511-PRAP1, ZNF512, ZNF512B, ZNF513, ZNF514, ZNF516, ZNF516-AS1, ZNF516-DT, ZNF517, ZNF518A, ZNF518B, ZNF519, ZNF521, ZNF524, ZNF527, ZNF528, ZNF528-AS1, ZNF529, ZNF529-AS1, ZNF530, ZNF532, ZNF536, ZNF540, ZNF541, ZNF543,
ZNF544, ZNF546, ZNF547, ZNF548, ZNF549, ZNF550, ZNF551, ZNF552, ZNF554, ZNF555, ZNF557, ZNF558, ZNF559, ZNF559-ZNF177, ZNF561, ZNF561-AS1, ZNF562, ZNF564, ZNF567, ZNF568, ZNF569, ZNF56P, ZNF57, ZNF570, ZNF571,
ZNF572, ZNF573, ZNF575, ZNF576, ZNF577, ZNF579, ZNF580, ZNF581, ZNF582, ZNF582-DT, ZNF583, ZNF584, ZNF585A, ZNF585B, ZNF586, ZNF587B, ZNF589, ZNF592, ZNF593, ZNF594, ZNF594-DT, ZNF596, ZNF598, ZNF600, ZNF605,
ZNF606, ZNF606-AS1, ZNF607, ZNF608, ZNF609, ZNF610, ZNF611, ZNF614, ZNF616, ZNF618, ZNF619, ZNF621, ZNF623, ZNF625, ZNF627, ZNF628, ZNF629, ZNF638, ZNF639, ZNF641, ZNF644, ZNF646, ZNF649-AS1, ZNF652, ZNF652-AS1,
ZNF653, ZNF654, ZNF655, ZNF66, ZNF664, ZNF668, ZNF669, ZNF670, ZNF670-ZNF695, ZNF671, ZNF672, ZNF674, ZNF674-AS1, ZNF678, ZNF680, ZNF681, ZNF682, ZNF683, ZNF684, ZNF687, ZNF687-AS1, ZNF688, ZNF689, ZNF692, ZNF692-DT,
ZNF695, ZNF696, ZNF697, ZNF699, ZNF7, ZNF70, ZNF701, ZNF702P, ZNF703, ZNF704, ZNF705A, ZNF706, ZNF71, ZNF710, ZNF711, ZNF713, ZNF714, ZNF718, ZNF721, ZNF726, ZNF732, ZNF740, ZNF746, ZNF749, ZNF75A,
ZNF75D, ZNF76, ZNF764, ZNF766, ZNF767P, ZNF768, ZNF77, ZNF770, ZNF771, ZNF773, ZNF774, ZNF775, ZNF776, ZNF778, ZNF778-DT, ZNF780B, ZNF782, ZNF783, ZNF785, ZNF786, ZNF787, ZNF789, ZNF79, ZNF790, ZNF790-AS1,
ZNF791, ZNF792, ZNF793, ZNF793-AS1, ZNF799, ZNF8, ZNF8-DT, ZNF8-ERVK3-1, ZNF800, ZNF804A, ZNF805, ZNF808, ZNF81, ZNF821, ZNF823, ZNF827, ZNF829, ZNF83, ZNF830, ZNF833P, ZNF835, ZNF839, ZNF84, ZNF84-DT, ZNF843,
ZNF850-DT, ZNF852, ZNF860, ZNF862, ZNF865, ZNF875, ZNF876P, ZNF878, ZNF879, ZNF891, ZNF892, ZNF91, ZNFX1, ZNG1B, ZNHIT1, ZNHIT2, ZNHIT3, ZNHIT6, ZNRD2, ZNRF1, ZNRF2, ZNRF3, ZNRF3-AS1, ZP3, ZPLD1,
ZRANB2, ZRANB2-DT, ZRANB3, ZSCAN1, ZSCAN12, ZSCAN16, ZSCAN16-AS1, ZSCAN18, ZSCAN2, ZSCAN20, ZSCAN21, ZSCAN23, ZSCAN25, ZSCAN26, ZSCAN29, ZSCAN30, ZSCAN31, ZSCAN32, ZSCAN9, ZSWIM1, ZSWIM2, ZSWIM3, ZSWIM4, ZSWIM5, ZSWIM6,
ZSWIM7, ZSWIM9, ZUP1, ZW10, ZWILCH, ZWINT, ZXDB, ZXDC, ZYG11A, ZYG11B, ZYX, ZZEF1, ZZZ3
